GO term: RNA lariat debranching enzyme activity
Species: Drosophila melanogaster
Database: Gene Ontology annotations
Description: Catalysis of the hydrolysis of branched RNA structures that contain vicinal 2'-5'- and 3'-5'-phosphodiester bonds at a branch point nucleotide.
Identifier: GO:0008419
Parent terms: is a RNA endonuclease activity producing 5'-phosphomonoesters, hydrolytic mechanism
Aspect: molecular function
Evidence codes: IBA biological aspect of ancestor; IEA electronic annotation; ISS sequence or structural similarity

Genes annotated directly (1):
- ldbr (lariat debranching enzyme): enables, ISS; IBA; IEA; ISS PMID:10908584
